Organism: Mus musculus
Source: miEAA, miRWalk Diseases mature

microRNAs (7):
mmu-miR-10b-5p, mmu-miR-155-5p, mmu-miR-200b-3p, mmu-miR-200c-3p, mmu-miR-21a-5p, mmu-miR-24-2-5p, mmu-miR-465a-5p

microRNA set: Breast Neoplasms
